# Nucleoside Diphosphate Kinase Activity (GO:0004550)

Organism: Homo sapiens
Source: Enrichr library GO Molecular Function 2026
Set type: genes annotated to a Gene Ontology molecular function
Resource: http://www.geneontology.org/

Genes (15):
- AK1 (adenylate kinase 1)
- AK4 (adenylate kinase 4)
- AK5 (adenylate kinase 5)
- AK7 (adenylate kinase 7)
- AK8 (adenylate kinase 8)
- AK9 (adenylate kinase 9)
- CMPK1 (cytidine/uridine monophosphate kinase 1)
- CMPK2 (cytidine/uridine monophosphate kinase 2)
- NME1 (NME/NM23 nucleoside diphosphate kinase 1)
- NME2 (NME/NM23 nucleoside diphosphate kinase 2)
- NME3 (NME/NM23 nucleoside diphosphate kinase 3)
- NME4 (NME/NM23 nucleoside diphosphate kinase 4)
- NME5 (NME/NM23 family member 5)
- NME6 (NME/NM23 nucleoside diphosphate kinase 6)
- NME7 (NME/NM23 family member 7)
